# retina development in camera-type eye

Organism: Mus musculus
Source: miEAA, miRPathDB GO Biological process mature

microRNAs (16):
- mmu-miR-135b-5p
- mmu-miR-1949
- mmu-miR-1224-5p
- mmu-miR-23b-3p
- mmu-miR-582-5p
- mmu-miR-3079-5p
- mmu-miR-34b-3p
- mmu-miR-511-5p
- mmu-miR-7650-3p
- mmu-miR-130b-3p
- mmu-miR-1191b-3p
- mmu-miR-130a-3p
- mmu-miR-135a-5p
- mmu-miR-301a-3p
- mmu-miR-532-5p
- mmu-miR-23a-3p
